Organism: Escherichia coli K-12
Source: Gene Ontology annotations
Aspect: molecular function
Evidence codes: IDA direct assay; IMP mutant phenotype

Genes annotated directly (1):
- pgpA (phosphatidylglycerophosphatase A): enables, IMP PMID:21148555; IDA PMID:2846510

Further genes annotated to more specific terms (1):
- pgpB (phosphatidylglycerophosphatase B)

GO term: lipid phosphatase activity
Catalysis of the reaction: a phospholipid + H2O = a lipid + phosphate.
Identifier: GO:0042577
Parent terms: is a phosphatase activity
Child terms with annotated genes: phosphatidate phosphatase activity (1)
